Organism: Homo sapiens
Source: ChEA3 tissue library, endocrine glands
Content: genes co-expressed with the factor in samples of this tissue

Co-expressed genes (300):
CLASRP, PPP1R12C, ZNF513, ARHGAP33, EML3, ZNF76, ZNF692, SCNN1D, SAFB, ADAMTS10, RNF112, KAT2A, TSPYL2, TMEM161A, ENGASE, CPSF1, MIB2, IZUMO4, SRRT, TAFAZZIN, STK25, HYI, RTEL1, INO80E, TBKBP1,
ADCY4, POLRMT, MAPK8IP3, LIG1, SNRNP70, KRI1, CDK9, TRMT2A, TLE5, RHOT2, PABPN1, ZDHHC8, CCDC188, ZBTB48, RTEL1-TNFRSF6B, C8G, NPEPL1, AKAP8L, ATN1, INPPL1, AUP1, RAPGEFL1, DDX41, IFFO1, MYO7B,
PPP1R35, DUS1L, HOXD3, CHTF18, LGI4, CNOT3, TAB1, FCN3, ACAP3, TAF1C, VPS9D1, PTOV1, ABTB1, CEP131, FHOD1, LIMS2, HDAC10, ULK3, HSF4, E4F1, EME2, TAOK2, GPS1, RBCK1, PRPF40B,
EWSR1, MED25, KIFC2, LRCH4, PCYT2, KCNH8, GOLGA8VP, NOXA1, CCDC61, CRYGS, SH3GLB2, CSNK1G2, PCGF2, ACADVL, RIBC1, CCDC9, ZNF653, HEXD, CCDC154, RPS16, ATP13A1, IL17RC, EFNA3, ZMIZ2, TJAP1,
SPTBN4, STRADA, D2HGDH, FUS, CIRBP, TMEM234, PARP6, HYAL2, SHANK3, TCIRG1, TMEM259, LZTR1, MAN2C1, PLEKHG4, DDX23, GPT, PNPLA7, TMEM255B, MAP3K11, PHRF1, SAFB2, RP1-130H16.18, TDRD10, INO80B, DMPK,
MATCAP1, CDK11A, FBRSL1, PRKRIP1, RASL10A, MBD6, FBRS, CHRD, NCOR2, MAFIP, RBM17, THOP1, ILF3, ANO8, RP11-231C14.4, SRSF11, CTNNBL1, CRYZ, SH2B1, CAPN10, RFXANK, NPIPA1, SAXO4, CENPT, MAT2B,
ZNF276, HNRNPDL, TNFRSF6B, XAB2, MST1, SNAPC4, RNPEPL1, ITGA7, AKAP17A, RP11-793H13.10, SGSM2, NYAP1, ADAM33, REM1, BEST4, PHKA2, HID1, MTMR9LP, PILRB, NISCH, DAZAP1, AURKC, ROBO3, TBC1D3L, CASC3,
ALKBH2, GSDMD, DPH7, STX16, ARHGEF1, MLXIPL, HSPA12B, TRA2A, TSC2, KRABD3, SLC5A11, DENND6B, KLHDC9, USP35, MICALL2, REEP4, DDX54, DENND4B, RPL28, LMF2, WHRN, ENTPD6, GLI1, GAK, CROCC,
SERPINF2, EIF2B4, ROBO4, CDK5RAP3, CDC16, ULK1, TSPOAP1, SPINK5, PYROXD2, MUS81, CPSF7, CFAP184, PDIA2, CATSPER3, FGF17, TRIP10, WBP2, CALCOCO1, BEGAIN, ZNF467, ACBD4, LCAT, WDR6, THPO, MAP7D1,
MAPRE3, PLCH2, C9orf43, RNF123, SUPT5H, TUBGCP2, RAB11FIP3, TRPC4AP, CCAR2, AKAP8, GIGYF1, HIP1R, FKBP8, CIZ1, MAST2, TUT1, MMP17, ANKRD24, SPEG, FHIP2B, MEN1, TRPM5, DTX3, ZBTB49, JOSD2,
GSTM1, STX4, PRR14, GGA3, SELENOV, FAM193B, XPNPEP2, PARP10, MST1P2, ADGRB1, TTC13, RASGEF1C, DRC4, CNOT12, RALGDS, LRRC45, TNS2, SPI1, STK11IP, ARFGAP1, PPP6R1, BAHCC1, ZNF777, FAM156B, RNF31,
CLCN7, LEMD2, SGSM3, STK36, ATP6V0C, SIPA1, SLC49A3, DCST2, PPP6R2, AHSA2P, ING4, ZDHHC1, KEAP1, ODAM, PPM1M, TCEA2, LAS1L, MUC6, PYCR2, SAP25, PRR12, STARD10, FGR, BAP1, TNFSF12

Transcription factor: CXXC1 (CXXC finger protein 1)
